Gene list: MPT_INCREASED_CHRONIC_MYELOCYTIC_LEUKEMIA_INCIDENCE
Species: Mus musculus
Database: MSigDB 2026.2.Mm, tumour phenotype ontology
Description: higher than normal incidence of a heterogeneous group of myeloproliferative disorders that may evolve into acute leukemia in late stages
Exact source: MP:0005481

Members (8):
- Zfand2b (zinc finger, AN1 type domain 2B)
- Esr2 (estrogen receptor 2 (beta))
- Sipa1 (signal-induced proliferation associated gene 1)
- Irf8 (interferon regulatory factor 8)
- Tet2 (tet methylcytosine dioxygenase 2)
- Chordc1 (cysteine and histidine rich domain containing 1)
- Alox15 (arachidonate 15-lipoxygenase)
- Rigi (RNA sensor RIG-I)
